# Thex_447, allen brain

Organism: Homo sapiens
Source: Human Reference Atlas ASCT+B tables
Organ: allen brain
References: Siletti, Kimberly et al. 2022. "Transcriptomic diversity of cell types across the adult human brain." bioRxiv. https://doi.org/10.1101/2022.10.12.511898; https://doi.org/10.1101/2022.10.12.511898

Gene markers (4):
- KCNH8 (potassium voltage-gated channel subfamily H member 8)
- LINC01695 (long independently transcribed non-coding RNA 1695)
- TGFBR2 (transforming growth factor beta receptor 2)
- ST8SIA6 (ST8 alpha-N-acetyl-neuraminide alpha-2,8-sialyltransferase 6)

Located in: thalamus
